threonine-type endopeptidase activity
Candida tropicalis MYA-3404, Gene Ontology annotations

Catalysis of the hydrolysis of internal peptide bonds in a polypeptide chain by a mechanism in which the hydroxyl group of a threonine residue at the active center acts as a nucleophile.

Identifier: GO:0004298
Synonyms: threonine endopeptidase activity
Parent terms: is a endopeptidase activity; is a threonine-type peptidase activity
Aspect: molecular function
Evidence codes: IEA electronic annotation

Genes annotated directly: enables, IEA (13):
PRE10, SCL1, PRE9, PUP1, CTRG_05515, PRE5, PRE8, PRE1, PUP3, CTRG_00145, PRE2, PUP2, PRE3
